Organism: Aspergillus nidulans FGSC A4
Source: Gene Ontology annotations
Aspect: molecular function
Evidence codes: EXP inferred from experiment; IEA electronic annotation

Genes annotated directly (4):
- ANIA_11111 (histidine phosphatase family protein): enables, IEA
- ANIA_00564 (putative histidine acid phosphatase): enables, IEA
- phyA: enables, EXP PMID:9349716; EXP PMID:9925555; IEA
- ANIA_04140 (uncharacterized protein): enables, IEA

GO term: inositol hexakisphosphate 3-phosphatase activity
Catalysis of the reaction: myo-inositol hexakisphosphate + H2O = D-myo-inositol 1,2,4,5,6-pentakisphosphate + phosphate.
Identifier: GO:0016158
Synonyms: 3-phytase activity; myo-inositol-hexaphosphate 3-phosphohydrolase activity; phytate 3-phosphatase activity
Parent terms: is a inositol hexakisphosphate phosphatase activity
